Disease: trichohepatoenteric syndrome 2
Species: Caenorhabditis elegans
Database: Alliance of Genome Resources disease annotations
Description: A trichohepatoenteric syndrome that has material basis in homozygous or compound heterozygous mutation in the SKIV2L gene on chromosome 6p21.33.
Identifier: DOID:0111416
Synonyms: SKIC2 & SKIV2L-RELATED DISORDERS; SKIC2-RELATED CONDITION; THES2
Parent terms: is a trichohepatoenteric syndrome
Evidence codes: IEA electronic annotation

Associated genes (1):
- skih-2 (Helicase SKI2W): implicated via orthology, IEA based on SKI2 (Sce), SKIC2 (Hsa)
